Organism: Homo sapiens
Source: miEAA, GO Annotations indirect mature

microRNAs (29):
- hsa-miR-1261
- hsa-miR-1265
- hsa-miR-1286
- hsa-miR-1296-5p
- hsa-miR-143-5p
- hsa-miR-26b-5p
- hsa-miR-323b-3p
- hsa-miR-3665
- hsa-miR-3681-5p
- hsa-miR-376b-5p
- hsa-miR-376c-3p
- hsa-miR-376c-5p
- hsa-miR-3944-5p
- hsa-miR-3973
- hsa-miR-4464
- hsa-miR-4666a-5p
- hsa-miR-4722-5p
- hsa-miR-4748
- hsa-miR-4764-5p
- hsa-miR-504-5p
- hsa-miR-5087
- hsa-miR-520g-3p
- hsa-miR-520h
- hsa-miR-6507-3p
- hsa-miR-657
- hsa-miR-6841-5p
- hsa-miR-6849-5p
- hsa-miR-8068
- hsa-miR-873-5p

microRNA set: NADPH:quinone reductase activity (GO:0003960)
